Phenotype: resistance to chemicals: increased (sirolimus)
Species: Candida albicans SC5314
Database: Candida Genome Database phenotype annotations
Parent terms: is a resistance to chemicals: increased

Genes whose perturbation gives this phenotype (6):
- SUV3 (ATP-dependent RNA helicase): null, homozygous diploid, classical genetics PMID:27833594
- MDS3 (Mds3p): null, homozygous diploid, classical genetics PMID:27833594
- DIT2 (putative cytochrome): null, homozygous diploid, classical genetics PMID:27833594
- TIP41 (Tip41p): null, homozygous diploid, classical genetics PMID:26851402
- PHM7 (Phm7p): null, homozygous diploid, classical genetics PMID:29866033
- OMA1: null, homozygous diploid, classical genetics PMID:27325672
